Organism: Sus scrofa
Source: Gene Ontology annotations
Aspect: molecular function
Evidence codes: IBA biological aspect of ancestor; IEA electronic annotation

Genes annotated directly (1):
- PPCDC: enables, IBA; IEA

GO term: phosphopantothenoylcysteine decarboxylase activity
Catalysis of the reaction: N-[(R)-4-phosphonatopantothenoyl]-L-cysteinate + H+ = CO2 + pantetheine 4'-phosphate.
Identifier: GO:0004633
Parent terms: is a carboxy-lyase activity
